positive regulation of transcription from RNA polymerase II promoter in response to hypoxia (GO:0061419)
Homo sapiens, miEAA, GO Annotations indirect mature

microRNAs (262):
hsa-let-7b-5p, hsa-miR-1-3p, hsa-miR-1-5p, hsa-miR-101-3p, hsa-miR-101-5p, hsa-miR-106a-3p, hsa-miR-106a-5p, hsa-miR-106b-3p, hsa-miR-106b-5p, hsa-miR-107, hsa-miR-124-3p, hsa-miR-1252-3p, hsa-miR-125a-3p, hsa-miR-125a-5p, hsa-miR-126-3p, hsa-miR-126-5p, hsa-miR-1277-5p, hsa-miR-1293, hsa-miR-132-5p, hsa-miR-1322, hsa-miR-133a-3p, hsa-miR-134-5p, hsa-miR-138-1-3p, hsa-miR-138-5p, hsa-miR-140-5p,
hsa-miR-141-5p, hsa-miR-142-5p, hsa-miR-144-3p, hsa-miR-145-5p, hsa-miR-147a, hsa-miR-150-5p, hsa-miR-151a-3p, hsa-miR-153-3p, hsa-miR-153-5p, hsa-miR-155-5p, hsa-miR-15a-5p, hsa-miR-15b-5p, hsa-miR-16-1-3p, hsa-miR-16-5p, hsa-miR-17-5p, hsa-miR-181a-5p, hsa-miR-185-5p, hsa-miR-186-5p, hsa-miR-18a-5p, hsa-miR-18b-5p, hsa-miR-1910-3p, hsa-miR-193b-5p, hsa-miR-195-5p, hsa-miR-199a-3p, hsa-miR-199a-5p,
hsa-miR-199b-5p, hsa-miR-200b-3p, hsa-miR-200c-3p, hsa-miR-200c-5p, hsa-miR-203a-3p, hsa-miR-205-3p, hsa-miR-205-5p, hsa-miR-206, hsa-miR-208a-5p, hsa-miR-208b-5p, hsa-miR-20a-5p, hsa-miR-20b-5p, hsa-miR-21-5p, hsa-miR-210-3p, hsa-miR-217-5p, hsa-miR-218-5p, hsa-miR-22-3p, hsa-miR-2467-3p, hsa-miR-25-3p, hsa-miR-2681-5p, hsa-miR-2682-5p, hsa-miR-26b-5p, hsa-miR-27a-3p, hsa-miR-27b-3p, hsa-miR-296-5p,
hsa-miR-297, hsa-miR-299-3p, hsa-miR-299-5p, hsa-miR-29a-3p, hsa-miR-29b-3p, hsa-miR-29c-3p, hsa-miR-302d-3p, hsa-miR-302f, hsa-miR-3064-3p, hsa-miR-3074-3p, hsa-miR-3121-3p, hsa-miR-3126-5p, hsa-miR-3128, hsa-miR-3133, hsa-miR-3140-3p, hsa-miR-3160-3p, hsa-miR-3163, hsa-miR-32-3p, hsa-miR-32-5p, hsa-miR-320a-3p, hsa-miR-320b, hsa-miR-320c, hsa-miR-320d, hsa-miR-329-3p, hsa-miR-329-5p,
hsa-miR-330-3p, hsa-miR-335-5p, hsa-miR-338-3p, hsa-miR-33a-5p, hsa-miR-34a-5p, hsa-miR-34b-3p, hsa-miR-34b-5p, hsa-miR-3609, hsa-miR-361-5p, hsa-miR-362-3p, hsa-miR-3622a-3p, hsa-miR-3622b-3p, hsa-miR-363-3p, hsa-miR-363-5p, hsa-miR-3646, hsa-miR-3662, hsa-miR-3668, hsa-miR-367-3p, hsa-miR-3680-3p, hsa-miR-369-3p, hsa-miR-3714, hsa-miR-372-3p, hsa-miR-373-3p, hsa-miR-374a-5p, hsa-miR-374b-3p,
hsa-miR-374b-5p, hsa-miR-375-3p, hsa-miR-378a-3p, hsa-miR-383-5p, hsa-miR-3923, hsa-miR-3924, hsa-miR-3941, hsa-miR-410-3p, hsa-miR-423-3p, hsa-miR-424-5p, hsa-miR-4263, hsa-miR-4282, hsa-miR-429, hsa-miR-4318, hsa-miR-433-3p, hsa-miR-4418, hsa-miR-4429, hsa-miR-4446-5p, hsa-miR-4463, hsa-miR-4464, hsa-miR-4468, hsa-miR-4470, hsa-miR-4474-3p, hsa-miR-4483, hsa-miR-4487,
hsa-miR-4497, hsa-miR-4499, hsa-miR-449c-5p, hsa-miR-450b-5p, hsa-miR-451b, hsa-miR-4524a-5p, hsa-miR-4524b-5p, hsa-miR-4662a-5p, hsa-miR-4693-5p, hsa-miR-4708-3p, hsa-miR-4715-3p, hsa-miR-4719, hsa-miR-4735-3p, hsa-miR-4735-5p, hsa-miR-4742-5p, hsa-miR-4748, hsa-miR-4760-5p, hsa-miR-4774-5p, hsa-miR-4789-5p, hsa-miR-4799-5p, hsa-miR-490-3p, hsa-miR-494-3p, hsa-miR-495-3p, hsa-miR-497-3p, hsa-miR-497-5p,
hsa-miR-503-5p, hsa-miR-504-5p, hsa-miR-507, hsa-miR-5089-3p, hsa-miR-509-3-5p, hsa-miR-509-5p, hsa-miR-5094, hsa-miR-5193, hsa-miR-519c-3p, hsa-miR-519d-3p, hsa-miR-520g-3p, hsa-miR-520h, hsa-miR-532-5p, hsa-miR-545-3p, hsa-miR-548ac, hsa-miR-548ah-5p, hsa-miR-548bb-3p, hsa-miR-548d-3p, hsa-miR-548h-3p, hsa-miR-548z, hsa-miR-557, hsa-miR-558, hsa-miR-5585-3p, hsa-miR-561-3p, hsa-miR-567,
hsa-miR-568, hsa-miR-5681b, hsa-miR-5682, hsa-miR-5688, hsa-miR-5692a, hsa-miR-5692b, hsa-miR-5692c, hsa-miR-5694, hsa-miR-576-3p, hsa-miR-576-5p, hsa-miR-589-3p, hsa-miR-598-5p, hsa-miR-603, hsa-miR-6077, hsa-miR-619-3p, hsa-miR-625-3p, hsa-miR-646, hsa-miR-6511a-5p, hsa-miR-6511b-5p, hsa-miR-660-3p, hsa-miR-670-5p, hsa-miR-6745, hsa-miR-6748-5p, hsa-miR-6755-5p, hsa-miR-6756-5p,
hsa-miR-6759-5p, hsa-miR-6765-3p, hsa-miR-6766-5p, hsa-miR-6769a-5p, hsa-miR-6769b-5p, hsa-miR-6793-5p, hsa-miR-6806-5p, hsa-miR-6807-3p, hsa-miR-6808-5p, hsa-miR-6809-5p, hsa-miR-6811-5p, hsa-miR-6814-5p, hsa-miR-6815-3p, hsa-miR-6838-5p, hsa-miR-6870-3p, hsa-miR-6871-3p, hsa-miR-6873-5p, hsa-miR-6875-5p, hsa-miR-6893-5p, hsa-miR-7-1-3p, hsa-miR-7-2-3p, hsa-miR-7-5p, hsa-miR-718, hsa-miR-8055, hsa-miR-8061,
hsa-miR-8485, hsa-miR-889-3p, hsa-miR-892a, hsa-miR-9-3p, hsa-miR-9-5p, hsa-miR-92a-3p, hsa-miR-92b-3p, hsa-miR-93-5p, hsa-miR-935, hsa-miR-940, hsa-miR-942-3p, hsa-miR-95-5p
